microRNA set: RN7SL2
Species: Homo sapiens
Database: miEAA, NPInter mature

microRNAs (10):
- hsa-miR-22-3p
- hsa-miR-320d
- hsa-miR-320c
- hsa-miR-34c-5p
- hsa-miR-34a-3p
- hsa-miR-449b-3p
- hsa-miR-449a
- hsa-miR-4429
- hsa-miR-28-3p
- hsa-miR-320b
